Relations of Homo sapiens RPL29P30 in curated interaction databases, through Pathway Commons

RPL29P30 interacts with BRD7 (BioGRID) [PMID 30940648]; CAND1 (BioGRID) [PMID 21145461]; COPS5 (BioGRID) [PMID 21145461]; COPS6 (BioGRID) [PMID 21145461]; CUL1 (BioGRID) [PMID 21145461]; CUL2 (BioGRID) [PMID 21145461]; CUL4B (BioGRID) [PMID 21145461]; CUL5 (BioGRID) [PMID 21145461].